pulmonary eosinophilia
Mus musculus, Alliance of Genome Resources disease annotations

A hypereosinophilic syndrome characterized by the accumulation of eosinophils in the lungs.

Identifier: DOID:9498
Synonyms: eosinophilic pneumonia; pulmonary eosinophilias; simple pulmonary eosinophilia; tropical eosinophilic pneumonia
Parent terms: is a lung disease; is a hypereosinophilic syndrome
Evidence codes: IEA electronic annotation

Associated genes (12):
- Adam8 (a disintegrin and metallopeptidase domain 8): marker via orthology, IEA based on ADAM8 (Hsa)
- Ccl12 (C-C motif chemokine ligand 12): marker via orthology, IEA based on CCL2 (Hsa)
- Ccl17 (C-C motif chemokine ligand 17): marker via orthology, IEA based on CCL17 (Hsa)
- Ccl2 (C-C motif chemokine ligand 2): marker via orthology, IEA based on CCL2 (Hsa)
- Cxcl10 (C-X-C motif chemokine ligand 10): marker via orthology, IEA based on CXCL10 (Hsa)
- Cxcl9 (C-X-C motif chemokine ligand 9): marker via orthology, IEA based on CXCL9 (Hsa)
- Ighe (Immunoglobulin heavy constant epsilon): marker via orthology, IEA based on IGHE (Hsa)
- Il10 (interleukin 10): marker via orthology, IEA based on IL10 (Hsa)
- Il1rn (interleukin 1 receptor antagonist): marker via orthology, IEA based on IL1RN (Hsa)
- Il5 (interleukin 5): marker via orthology, IEA based on IL5 (Hsa)
- Ptgdr2 (prostaglandin D2 receptor 2): implicated via orthology, IEA based on Ptgdr2 (Rno)
- Scgb1a1 (secretoglobin, family 1A, member 1): marker via orthology, IEA based on SCGB1A1 (Hsa)
